GO term: omega-hydroxyceramide transacylase activity
Species: Mus musculus
Database: Gene Ontology annotations
Description: Catalysis of the reaction: an N-(omega-hydroxy-ultra-long chain fatty acyl)-sphingoid base + a (9Z,12Z)-octadecadienoyl-containing triacyl-sn-glycerol = an N-[omega-(9Z,12Z-octadecadienoyloxy)-O-ultra-long chain fatty acyl]-sphingoid base + a diacylglycerol.
Identifier: GO:0106341
Parent terms: is a acyltransferase activity, transferring groups other than amino-acyl groups
Aspect: molecular function
Evidence codes: IEA electronic annotation; IMP mutant phenotype; ISO sequence orthology; ISS sequence or structural similarity

Genes annotated directly (1):
- Pnpla1 (patatin-like phospholipase domain containing 1): enables, IMP PMID:28248300; IEA; ISS; ISO
